# protein aggregation variant WBPhenotype:0001405

Organism: Caenorhabditis elegans
Source: WormEnrichr library Phenotypes WormBase 2018
Set type: genes associated with a phenotype

Genes (485):
aars-2 acbp-1 acn-1 acox-1.6 acs-1 act-1 act-2 act-3 act-4 acy-3 age-1 ahcy-1 aip-1 alg-1 ama-1 apa-2 apg-1 ari-1.3 asb-2 ascc-1 asp-11 asp-4 asp-6 atf-6 atg-3
atg-7 atp-1 atp-2 atp-5 B0250.3 B0250.7 B0336.7 bath-4 bli-3 brc-1 bus-8 bus-8A C01A2.4 C01G6.4 C05C8.7 C06A5.8 C06E4.6 C09D4.4 C17D12.5 C18E9.7 C23H5.5 C26E1.2 C27A2.12 C32D5.10 C32D5.12
C37C3.2 C45G7.4 C47A4.1 C47B2.2 C56A3.4 C56E10.3 C56G2.15 catp-4 catp-6 ccep-97 cct-1 cct-2 cct-4 cct-5 cct-6 cct-7 cdc-48.1 cdc-48.2 cdc-5L cky-1 clec-213 cni-1 coa-4 col-158 col-176
copd-1 cpr-2 ctsa-2 ctsa-4.1 cup-2 cus-2 cutl-27 cyc-2.1 cyn-7 dab-1 dat-1 dbl-1 dcr-1 der-2 dhc-1 dhcr-7 did-2 div-1 djr-1.1 dnj-19 dnj-2 dnj-27 dnj-7 duox-2 eef-1A.2
eef-2 eftu-2 egl-45 eif-2beta eif-2gamma eif-3.E elk-2 emb-4 epg-3 epg-4 epg-5 epg-6 epg-7 erfa-1 erfa-3 erp-44.1 F08G12.5 F09C8.2 F10C2.5 F15D4.4 F19G12.1 F19G12.2 F20B6.1 F21D5.7 F21H12.3
F31F4.1 F32H2.6 F37A4.5 F38E11.6 F42C5.9 F42G2.5 F43G6.8 F44E5.3 F47G4.4 F49C12.12 F52C6.3 F53F1.2 F55A3.7 F55H2.5 F56C11.5 F57B9.3 F58F12.1 fah-1 fars-3 fbxb-50 fbxb-54 fut-4 gar-3 gbf-1 gcy-6
gei-13 gei-17 gfl-1 gipc-1 gldi-6 glf-1 glh-4 gpa-17 gsp-2 H12D21.16 H18N23.2 H40L08.3 hel-1 hgrs-1 hif-1 hip-1 his-17 his-2 his-20 his-22 his-27 his-39 his-4 his-40 his-49
his-52 his-54 his-6 his-8 hlh-13 hmgs-1 hpa-2 hrdl-1 hsf-1 hsp-1 hsp-110 hsp-16.1 hsp-16.11 hsp-16.21 hsp-4 hsp-6 hsp-70 hsp-75 imb-3 inf-1 ins-17 K08D12.3 K12C11.1 lap-2 let-4
let-711 let-767 lgc-11 lgg-1 lgg-2 lgg-3 lin-42 lin-49 lin-61 lir-1 lit-1 lpd-3 lpd-7 lst-4 M03F4.6 madd-2 mdt-11 mdt-17 mdt-30 mdt-6 mep-1 mes-4 mlt-11 mlt-7 mlt-8
moag-4 mog-5 mogs-1 mom-4 mpst-2 mtm-3 nap-1 nbs-1 nekl-2 nhl-3 nhr-100 nhr-111 nhr-119 nhr-138 nhr-18 nhr-184 nhr-23 nhr-61 nmrk-1 noah-2 nobh-1 nog-1 npp-8 nprl-3 nrf-6
nsf-1 nssp-7 nsun-5 ntfc-1 pas-4 pas-6 paxt-1 pbs-1 pbs-2 pbs-3 pbs-4 pbs-5 pbs-7 pdi-2 pdr-1 pha-4 pigv-1 pink-1 plrg-1 pmt-1 pod-2 pph-7 pqn-68 prp-31 prp-8
prp-9 ptc-1 ptc-2 ptc-3 R04E5.7 R05D3.8 R07E4.1 R10D12.10 R12E2.13 R144.3 rab-1 rab-11.2 rab-5 ran-1 ran-4 rbx-1 rfl-1 rfp-1 rgs-5 ril-1 rme-8 rml-4 rnf-126 rnf-5 rpac-40
rpb-2 rpl-11.2 rpl-13 rpl-14 rpl-15 rpl-17 rpl-18 rpl-18A rpl-19 rpl-21 rpl-22 rpl-23 rpl-24 rpl-26 rpl-31 rpl-35 rpl-36A rpl-39 rpl-5 rpl-6 rpl-7 rpl-8 rplp-0 rplp-2.2 rpm-1
rpn-10 rpn-11 rpn-3 rpn-6.1 rpn-7 rpn-8 rps-10 rps-12 rps-15 rps-16 rps-18 rps-19 rps-2 rps-21 rps-26 rps-3 rps-3A rps-5 rps-8 rpsa-1 rpt-5 rrc-1 rsp-2 rtcb-1 sap-49
saps-1 sbp-1 scav-3 sec-12 sec-22 sel-1 sel-10 set-1 set-21 set-33 sft-4 sftb-1 sftd-3 shk-1 shq-1 skp-1 slc-17.1 slc-25A18.1 slc-25A18.2 slc-25A51 sly-1 smf-1 smgl-1 smo-1 snap-1
snap-29 snr-1 snr-2 snr-3 snr-4 snr-5 snr-7 snrp-200 snu-13 sor-1 spat-3 spcs-1 spcs-3 spg-7 spt-16 srd-56 stc-1 sut-1 syf-1 syf-3 szy-4 T01C3.11 T01G5.7 T01H3.2 T02H6.11
T05A12.4 T07C4.3 T07F12.4 T08D2.4 T12D8.9 T12F5.2 T13A10.2 T19B10.2 T20D3.6 T24C4.5 T25G12.3 tag-322 tap-1 tba-1 tba-2 tba-8 tbb-2 tbc-20 teg-4 tfg-1 tmed-3 toe-4 top-1 tor-2 tps-1
trm-61A trpa-1 tsn-1 uaf-2 uba-1 uba-2 ubc-15 ubc-21 ubc-6 ubc-9 ubh-1 ubh-2 ubh-3 ulp-3 unc-17 unc-62 usp-48 usp-50 ver-4 vha-12 vha-13 vha-15 vha-3 vha-4 vha-5
vha-6 vha-8 vps-22 vps-26 vps-32.1 vps-32.2 vps-34 vps-36 vps-4 vps-41 vps-45 W01G7.4 W07E11.1 wbp-4 xpo-2 Y111B2A.12 Y17G9B.4 Y25C1A.7 Y38F1A.2 Y45F10B.8 Y45F10B.9 Y46G5A.42 Y4C6A.3 Y55D9A.2 Y55F3BR.1
Y57A10B.6 Y57E12AL.6 Y61A9LA.3 Y61A9LA.5 Y65B4A.2 Y65B4A.8 Y71F9AL.12 Y71H2AR.2 ZK632.2 ztf-8
